ZNF263 HEK293 HG19
Homo sapiens, ChEA3, ENCODE ChIP-seq library

Content: genes bound by the factor in one ENCODE ChIP-seq experiment

Putative targets (1835):
AAGAB, AAK1, AASDH, AASDHPPT, ABCA1, ABCA17P, ABCA7, ABCB10, ABCD1, ABCD3, ABCF2, ABHD1, ABHD11, ABHD13, ABHD5, ABLIM3, ABR, ABRAXAS1, ABT1, ACAD10, ACAD11, ACADL, ACBD3, ACER2, ACOT8,
ACOXL, ACP3, ACSM3, ACTN4, ACTR3, ADAM19, ADAMTS14, ADAMTS15, ADAMTS16, ADAMTS20, ADARB2, ADAT2, ADCK5, ADGRA2, ADGRG2, ADGRG6, ADHFE1, ADIPOR2, ADK, ADRA1B, AEN, AFF4, AGBL4, AGFG1, AGK,
AGL, AGPS, AHSA1, AIMP2, AKAP7, AKAP9, AKR7A2, ALAD, ALDOA, ALG2, ALG6, ALKBH3, ALKBH4, ALKBH8, ALPL, ALS2, ALX4, AMBRA1, AMIGO2, AMOT, AMZ2P1, ANAPC1, ANAPC16, ANAPC7, ANKRD18DP,
ANKRD2, ANKRD26, ANKRD31, ANKRD42, ANKRD63, ANKS1B, ANO3, ANO5, ANOS1, ANP32E, ANXA3, ANXA4, AP2A2, AP3M1, AP4B1, AP5M1, APBB1, APBB2, APCDD1, APEX1, APOE, APOO, ARAP2, ARHGAP22, ARIH2,
ARL1, ARL3, ARL6IP1, ARMC3, ARMCX2, ARV1, ASAH2B, ASAP1, ASNSD1, ATAD1, ATAD2, ATE1, ATG2A, ATG4B, ATL3, ATOX1, ATP10D, ATP1A1-AS1, ATP1A3, ATP5F1D, ATP5F1E, ATP5IF1, ATP5MK, ATP6V1B2, ATPAF2,
ATRIP, ATXN2, AVPI1, B4GALNT1, B4GALT6, BANF1, BATF2, BBX, BCAS3, BCCIP, BCKDHB, BCL2L12, BCL2L13, BCO1, BCOR, BDKRB2, BDNF-AS, BET1, BEX1, BEX3, BICD1, BICDL3P, BIRC3, BLCAP, BMP4,
BMPR1A, BMS1P4, BNIP3, BNIP3L, BOLA1, BRAP, BRAT1, BRF2, BSG, BSND, BTG3, BYSL, C1GALT1, C1GALT1C1, C1QL1, C1QL2, C1QTNF1, C1QTNF6, C1RL, C2CD4A, CACNA1C, CADM1, CADPS, CAMK1, CAMK1G,
CAPRIN2, CARD6, CARMIL1, CASP6, CASTOR3P, CBLL1, CCDC106, CCDC122, CCDC126, CCDC137, CCDC15, CCDC180, CCDC22, CCDC34, CCDC77, CCDC80, CCDC82, CCDC86, CCNI, CCS, CCT8, CD68, CDC42, CDC42EP3, CDC42SE1,
CDC42SE2, CDC73, CDCA7, CDCA8, CDIPT, CDK1, CDK12, CDK5RAP1, CDK5RAP3, CDK6, CDKL3, CDKN2D, CDKN3, CEACAM21, CEACAM5, CEACAM7, CEACAM8, CENATAC, CENPH, CENPL, CENPQ, CENPV, CEP126, CEP135, CEP192,
CEP350, CEP57L1, CEP78, CEP85, CEP95, CES3, CETN3, CFAP43, CFL1P1, CGGBP1, CGRRF1, CHAC2, CHCHD1, CHCHD2, CHD3, CHD4, CHD8, CHMP2B, CHMP6, CHPF2, CHRNA2, CHST13, CHST2, CIAO1, CIAO2B,
CIB2, CIDEA, CILK1, CIPC, CIRBP, CIRSR, CISD1, CLCF1, CLCN3, CLEC16A, CLIC4, CLNS1A, CLSTN1, CLTC, CNIH3, CNOT2, CNOT6, CNOT7, CNTLN, CNTNAP2, COA3, COA5, COBL, COG2, COG8,
COL4A3, COL4A4, COL4A5, COL6A3, COL8A1, COLEC12, COMMD1, COMMD2, COMMD3, COMMD3-BMI1, COPS4, COPS6, COPS7A, COPS7B, COPS9, COQ10A, COQ4, CORO1C, CORO2A, COX20, COX4I1, COX5A, COX6A1, COXFA4, CPAP,
CPD, CPEB3, CPNE2, CPNE4, CPNE5, CPSF2, CREB1, CROT, CRYBG1, CRYBG2, CRYL1, CRYZ, CSGALNACT2, CSKMT, CSNK1A1, CSNK1G3, CSRP1, CSTF2, CSTF2T, CTNNB1, CTU2, CUL2, CUL9, CUX1, CWC25,
CWF19L1, CWF19L2, CYB561D1, CYB5R4, CYP17A1, CYP2U1, CYP39A1, CYP51A1, CYRIB, DARS2, DBI, DBX2, DCAF16, DCBLD1, DCBLD2, DCLK1, DCP1B, DCTN5, DCUN1D1, DDB1, DDB2, DDHD2, DDI2, DDOST, DDX17,
DDX20, DDX21, DDX41, DDX46, DDX50, DDX51, DDX6, DDX60L, DEDD, DELE1, DENND1B, DEPDC5, DGAT1, DGKG, DGKH, DGUOK, DHDDS, DIAPH1, DICER1, DIMT1, DIPK1A, DIS3L2, DISP1, DISP3, DLEU1,
DLG4, DLG5, DLGAP1, DLK2, DLL1, DLX3, DMAP1, DMKN, DMRT3, DNAAF5, DNAH14, DNAI1, DNAJA1, DNAJA3, DNAJB14, DNAJC10, DNAJC11, DNAJC13, DNAJC16, DNAJC18, DNAJC25, DNAJC25-GNG10, DNAJC7, DNLZ, DNMBP,
DNMBP-AS1, DOC2GP, DPF3, DPH3, DPH7, DPY19L1, DPY19L4, DPY30, DPYSL3, DSCAML1, DSTN, DTWD1, DTX3L, DTYMK, DUS1L, DUSP26, DUSP29, DVL2, DYNC2I1, DYRK1B, DYRK3, DZIP3, E2F3, E2F7, EAF1,
EAF2, EBLN3P, EBPL, ECHDC2, ECM1, EDN2, EDNRA, EED, EEF1A1, EEF1AKMT2, EFCAB7, EFL1, EFNA4, EGF, EHHADH, EI24, EIF2AK3, EIF2B1, EIF3A, EIF3M, EIF4A3, EIPR1, ELAC1, ELAVL4, ELFN2,
ELK1, ELOVL1, EMC2, EMC4, EMC8, ENY2, EPB41L3, EPB41L4A, EPHA4, EPHX1, EPN1, ERC2, ERCC6L, EREG, ERICH6B, ERP44, ESM1, ESR2, ETFA, EXD3, EXO5, EXOC5, EXOSC4, EXT2, F3,
FAAH, FAF2, FAM110A, FAM111A, FAM114A2, FAM131A, FAM168B, FAM185A, FAM66B, FAN1, FANCI, FANCL, FASTKD4, FASTKD5, FBF1, FBN2, FBXL16, FBXL17, FBXL20, FBXL21P, FBXO21, FBXO24, FBXO38, FBXO42, FBXO46,
FBXO8, FBXW8, FCHO2, FEM1C, FEZF1, FGF12, FGF14-IT1, FGFR1OP2, FHAD1, FHOD3, FIBP, FICD, FIGNL1, FIZ1, FKBP11, FKBP4, FLRT3, FLT3, FMNL2, FNTA, FOXA1, FOXF1, FOXH1, FOXO3, FRA10AC1,
FRG1, FRMD3, FRMPD4, FRS2, FSTL1, FTSJ1, FUCA1, FUNDC1, FUS, FUT1, FYCO1, FYTTD1, FZD2, FZD3, FZD5, FZD7, G3BP1, G6PC3, GAB1, GABARAPL1, GAD2, GALNT4, GALNT6, GAREM1, GASK1A,
GATC, GBA1, GBF1, GCHFR, GCLM, GEMIN4, GEN1, GFM2, GFRA1, GFRA2, GGACT, GGCT, GGH, GGPS1, GHDC, GIN1, GINS4, GJA1, GJC3, GLI4, GLIPR1L1, GLIPR2, GLMN, GLOD4, GNA13,
GNB2, GNL3L, GNPDA1, GOLGA1, GOLIM4, GOLPH3, GOLT1A, GOSR1, GOSR2, GPAT4, GPHA2, GPIHBP1, GPN3, GPR160, GPR180, GPR20, GPR39, GPR63, GPR83, GPRASP3, GPRIN1, GPSM2, GPX8, GRIA2, GRIA3,
GRIN3A, GRK5, GRM2, GRN, GRPEL2, GSK3B, GSTZ1, GTF2B, GTF2H2C, GTF2H3, GTPBP8, GTSE1, GUK1, GUSB, H1-8, H2AC25, H2AC6, H2AC7, H2AX, H3C4, H4C8, HAAO, HACD3, HAPLN3, HAS3,
HAUS6, HAUS7, HEATR1, HEBP2, HECTD2, HELQ, HEMK1, HERC5, HHIPL2, HIC1, HIGD2B, HILPDA, HIPK1, HLCS, HM13, HMGB1, HMSD, HNRNPA0, HNRNPA1L2, HNRNPAB, HNRNPH2, HNRNPH3, HNRNPUL1, HOXA9, HOXC13,
HOXC9, HPCA, HPS5, HRH2, HS3ST1, HSCB, HSD17B11, HSD3B7, HSF2BP, HSP90AB1, HSPA5, HSPA6, HSPA9, HUNK, HYCC1, HYCC2, ICE2, IDH1, IDI1, IDUA, IFI30, IFITM2, IFT122, IGBP1, IGHMBP2,
IK, IL12A, IL17RB, IL17RC, IL1RAPL2, IL6R, INCA1, INO80B, INO80B-WBP1, INSYN2B, INTS1, INTS10, INTS12, INTS13, INTS5, INTS8, IP6K1, IPO13, IPO4, IPO9, IQCE, IQCH, IQGAP2, IQUB, IREB2,
IRF5, IRF7, IRF9, IRGQ, IRX6, ISG20, ITGA6, ITGB3BP, ITM2C, ITPKA, ITPRIP, ITSN2, JAK2, JMJD4, KANSL3, KAT5, KATNA1, KAZN, KBTBD4, KCND2, KCNH1, KCNK6, KCNN2, KCNN3, KCNS2,
KCNV1, KCTD21, KDM1A, KDM5B, KHDC4, KIAA0825, KIAA1191, KIAA1217, KIF11, KIF20B, KIF4A, KIT, KLF16, KLF5, KLF7, KLHDC1, KLHL32, KLRG2, KNTC1, KPNA1, KRIT1, KRT10, LAMP5, LANCL3, LARS2,
LASP1, LCN10, LDB3, LDLRAP1, LETM1, LFNG, LHFPL3, LHFPL5, LIAS, LIG4, LIN7C, LINC00265, LINC00526, LMAN2, LMO1, LMO4, LNPK, LONRF3, LOXL1, LRAT, LRIF1, LRIG2, LRP5, LRRC28, LRRC47,
LRRC58, LRRC8B, LRRN4, LRRTM3, LRWD1, LSM11, LTBP3, LTK, LUC7L3, LYSMD1, LYSMD3, MAD2L1, MAGEA8, MAGED1, MAK16, MAN1B1, MANEA, MANEAL, MANSC1, MAP2K1, MAP2K5, MAP3K11, MAP3K12, MAP3K20, MAP3K6,
MAP3K8, MAPK1IP1L, MAPT, MARCHF7, MAT1A, MATCAP2, MAU2, MBD4, MBTD1, MCAT, MCCD1, MCFD2, MCIDAS, MCM3, MCOLN3, MCTP1, MDH1B, MDM4, MDP1, ME1, MEA1, MEAF6, MED14, MED18, MED20,
MED23, MED24, MED8, MEGF8, MELTF, METAP1D, METTL1, METTL13, METTL14, METTL2B, METTL6, MFAP1, MFAP3, MFN2, MFSD1, MFSD6, MGAT2, MIEF1, MIR100HG, MIR106B, MIR1226, MIR1249, MIR1258, MIR1292, MIR1915,
MIR2110, MIR2116, MIR2277, MIR2861, MIR320A, MIR330, MIR3655, MIR3689A, MIR3689E, MIR3714, MIR3936HG, MIR3960, MIR4257, MIR4453, MIR4469, MIR4519, MIR4632, MIR4634, MIR4683, MIR4691, MIR4733, MIR96, MIS18A, MIS18BP1, MITD1,
MIX23, MLLT11, MLXIP, MMAA, MMADHC, MMUT, MNAT1, MOAP1, MOB2, MORC4, MOSPD1, MPHOSPH6, MPV17, MPZL3, MRM1, MRM3, MRPL21, MRPL24, MRPL30, MRPL38, MRPL47, MRPL52, MRPL53, MRPS12, MRPS15,
MRPS27, MRPS31, MRPS33, MSX1, MTA2, MTERF1, MTERF2, MTERF4, MTMR2, MTRF1L, MUTYH, MXI1, MYCL, MYD88, MYMK, MYO1E, NAA16, NABP2, NAE1, NANS, NAT10, NBAS, NBEAL2, NCAM1, NCCRP1,
NCKIPSD, NDST2, NDUFA2, NDUFA9, NDUFB3, NDUFB5, NDUFB8, NDUFS3, NDUFV1, NDUFV3, NECAP2, NEDD4, NEFH, NEGR1, NEK2, NEK9, NELFA, NEMF, NENF, NEURL1B, NEUROD1, NEUROD4, NFE2, NFKB2, NFKBIA,
NFKBIB, NHEJ1, NHLRC4, NIP7, NIPA1, NKIRAS1, NKIRAS2, NKX2-5, NKX3-1, NLE1, NLGN3, NOC4L, NOCT, NOL7, NOL9, NOLC1, NOP10, NOP2, NOTCH2NLA, NOVA1, NPLOC4, NPR1, NPW, NPY1R, NQO1,
NQO2, NR3C2, NRF1, NRP2, NRTN, NSA2, NSMCE2, NT5C3A, NUDC, NUDT17, NUDT21, NUDT9, NUFIP2, NUMBL, NUP133, NUP153, NUP155, NUP214, NUP54, NUP85, NXPH1, NYAP1, OASL, OBSL1, OCIAD2,
OFD1, OGDHL, OGFR, OLFML2A, OLFML2B, OPHN1, ORC5, OSBP, OSBPL11, OSGEP, OSR1, OSTF1, OSTM1, OTUD3, P2RY2, PAAF1, PABIR1, PACS2, PADI2, PAF1, PAICS, PALB2, PAN3-AS1, PAPLN, PAPSS1,
PAPSS2, PARD6B, PARK7, PARP1, PARP14, PARP2, PARP3, PASK, PAX3, PAX7, PCBD2, PCCA, PCDHAC1, PCDHB11, PCDHB13, PCDHB8, PCDHGA7, PCGF1, PCID2, PCYT1A, PDCD2, PDCD2L, PDCD7, PDCL3, PDE2A,
PDE4A, PDE8A, PDHA1, PDIA4, PDK1, PDS5A, PDS5B, PDSS2, PDX1, PDZD8, PEG10, PERP, PEX1, PEX3, PEX5L, PFKFB3, PFKM, PGK1, PHAX, PHF23, PHLDA3, PHOSPHO2, PHTF2, PIGL, PIGT,
PIGY, PIK3AP1, PIK3R3, PILRB, PIP4K2B, PIP4P2, PIR, PISD, PITHD1, PITPNA, PJA2, PKD2L2, PKIG, PLA2G4A, PLAUR, PLCL2, PLCXD1, PLCXD3, PLD3, PLD6, PLEK2, PLEKHH1, PLEKHM3, PLOD1, PLPBP,
PLS1, PLSCR3, PLXNA2, PLXNB3, PMP22, PMPCB, PMS2, PMS2P3, PMS2P4, PMVK, PNN, PNPLA5, PNPLA7, POC5, POFUT1, POLA1, POLG, POLR2H, POLR3C, POLR3D, POLR3E, POM121, POMP, POMT2, PON2,
POP4, POP5, PPAT, PPIB, PPIL2, PPM1G, PPM1H, PPM1L, PPP1R3G, PPP2R3C, PPP2R5E, PQBP1, PRAC1, PRDM16, PRELID2, PRELID3A, PRIM1, PRKCG, PRKRA, PRMT5, PRORSD1P, PRPF18, PRR15, PRR15L, PRUNE1,
PRXL2A, PSAT1, PSG4, PSMA4, PSMA5, PSMC1, PSMC3IP, PSMD1, PSMD3, PSMD4, PSMD6, PSMD9, PSMG3, PSMG3-AS1, PSRC1, PSTPIP2, PTCD2, PTGER2, PTPRD, PWWP2A, PXYLP1, PYROXD2, QPCT, QTMAN, RAB12,
RAB27B, RAB33B, RAB35, RAB38, RAB4A, RAB6A, RAB9A, RABGEF1, RABGGTA, RAD50, RAD52, RAET1G, RALGDS, RANBP2, RAPH1, RASA1, RASAL1, RASSF10, RASSF2, RAVER1, RBBP5, RBM14, RBM14-RBM4, RBM24, RBM25,
RBM4, RBM8A, RCAN3, RDX, RER1, RERG, RETREG3, RFC2, RFC5, RFPL2, RFTN1, RFXANK, RGPD5, RGPD8, RGS5, RGS9, RHOT2, RIC8B, RICTOR, RIMKLB, RIPK2, RLF, RLIM, RMND1, RNASEH1,
RNASEH1-DT, RND3, RNF115, RNF135, RNF144B, RNF145, RNF149, RNF181, RNF182, RNF19A, RNF207, RNF216, RNF220, RNF25, RNF43, RNU11, RNU12, RNU4ATAC, ROPN1L, RORC, RP9, RPA2, RPIA, RPL11, RPL21,
RPL21P28, RPL22, RPL26L1, RPL27, RPL27A, RPL29, RPL3, RPL38, RPL39, RPL7L1, RPLP1, RPP30, RPS13, RPS15, RPS20, RPS26, RPS27, RPS6, RPS6KA5, RPS6KC1, RPS6KL1, RPS7, RPS8, RRN3, RRP12,
RRP1B, RSAD1, RSL24D1, RSPH9, RTKN2, RTN1, RTTN, RUBCN, RUFY2, RUNDC1, RWDD1, RWDD3, S100A16, S1PR5, SAAL1, SACK1D, SAMD12, SAP18, SASS6, SAT1, SAXO2, SC5D, SCAND3, SCARA3, SCARNA13,
SCARNA2, SCLY, SCN4B, SCN9A, SCNM1, SCRN3, SCYL3, SDF2, SDHAP3, SDSL, SEC22B, SEC23IP, SEC24A, SEC31A, SELENOM, SELENOS, SEMA5B, SEMA6C, SENP1, SEPTIN6, SEPTIN7P2, SERINC5, SERTAD4, SETD1A, SETD6,
SETD7, SETDB1, SETDB2, SFRP4, SFSWAP, SFT2D2, SFXN2, SGCE, SGCZ, SGF29, SGMS1, SH3GL2, SH3GLB1, SHOX2, SIAH2, SIGMAR1, SIPA1L3, SIRT1, SIVA1, SIX3, SKA1, SKA3, SKIC3, SKIC8, SLC16A2,
SLC16A9, SLC19A2, SLC20A1, SLC22A4, SLC24A3, SLC25A16, SLC25A27, SLC25A36, SLC25A39, SLC25A5, SLC25A53, SLC26A2, SLC26A6, SLC30A6, SLC30A9, SLC33A1, SLC35A3, SLC35B3, SLC35F3, SLC37A4, SLC39A1, SLC39A14, SLC41A1, SLC46A3, SLC4A2,
SLC4A8, SLC61A1, SLC6A9, SLC71A3P, SLC7A8, SLC8A3, SLC8B1, SLC9B1, SLC9D1, SLITRK2, SLTM, SLX9, SMAD1, SMC1A, SMC3, SMC5, SMG8, SMIM43, SMPD3, SMS, SNAP29, SNAPC5, SNCG, SND1, SNHG11,
SNORA69, SNORA78, SNORA9, SNORD124, SNORD94, SNRPA1, SNRPD1, SNRPE, SNX10, SNX11, SNX14, SNX15, SNX16, SNX22, SOCS4, SORT1, SOWAHD, SOX4, SP110, SPAG16, SPAG4, SPAG5, SPAG5-AS1, SPAG8, SPARC,
SPATA20, SPATA2L, SPATA7, SPDYE7P, SPEF1, SPG11, SPG21, SPHK2, SPINT2, SPNS1, SPOP, SPRYD4, SPTAN1, SPTLC2, SREK1IP1, SRP19, SRP9, SRRM2, SRRM3, SRSF1, SRSF10, SS18, SSBP1, SSTR3, SSU72,
ST13, STAC, STAM, STARD4, STARD8, STAT1, STAT2, STAT5B, STEAP3, STIM2, STK36, STOML1, STRADA, STRADB, STRAP, STX16, STX16-NPEPL1, STX18-AS1, STYXL1, SUCLG1, SUGT1P3, SULF1, SULT1C2, SUMO2, SUN1,
SUPT6H, SUPV3L1, SURF4, SUZ12, SVIL, SVOP, SYCE2, SYK, SYN1, SYNDIG1L, SYNRG, SYP, SYPL2, SYT11, SYT13, SYT3, SYTL1, SYTL4, TAB1, TAC1, TACO1, TAF11, TAF13, TAF15, TAF1B,
TAF1D, TAF3, TAF6, TAF9, TAF9B, TARS2, TATDN3, TBC1D13, TBC1D15, TBC1D30, TBC1D7, TBCE, TBCEL, TBL1X, TBL3, TBX1, TCEAL9, TCEANC, TCTA, TDP2, TECPR1, TENT4B, TEP1, TESK2, TET1,
TET2, TEX264, TFAM, TFB1M, TFG, TGOLN2, THADA, THAP2, THAP9, THOP1, THSD1P1, TIMM17A, TIMP1, TINF2, TIPARP, TIPIN, TKFC, TLL2, TLR5, TM9SF1, TM9SF2, TMC8, TMED1, TMED2, TMEM106C,
TMEM11, TMEM115, TMEM116, TMEM119, TMEM120A, TMEM128, TMEM131, TMEM131L, TMEM135, TMEM138, TMEM170B, TMEM179, TMEM18, TMEM184A, TMEM185A, TMEM198, TMEM203, TMEM223, TMEM278, TMEM63C, TMEM74, TMLHE, TMTC2, TMTC3, TNFRSF10D,
TNFRSF13C, TNFRSF4, TNPO1, TNS3, TOGARAM1, TOMM20L, TOMM22, TOP3A, TOP3B, TOR1A, TOR3A, TP53TG1, TPCN1, TPGS2, TPH2, TPK1, TPST1, TPTE2P1, TRAF3IP2-AS1, TRAF6, TRAK2, TRAM2, TRAPPC2, TREX2, TRIAP1,
TRIM21, TRIM29, TRIM44, TRIM45, TRIM56, TRIM6-TRIM34, TRIM71, TRIP11, TRIP4, TRIP6, TRIT1, TRMT1, TRMT10C, TRMT112, TRMT2A, TRMT9B, TROAP, TRPC1, TRPC4, TRPC6, TRPC7, TSEN2, TSHZ2, TSKU, TSLIG3A,
TSLIG3C, TSPAN11, TSPAN12, TSPAN5, TSPOAP1, TTLL5, TTPA, TUBA1C, TUBGCP5, TUBGCP6, TUSC2, TXNL4A, TYK2, UBA52, UBAC2-AS1, UBE2B, UBE2D4, UBE2Z, UBE3A, UBE3B, UBOX5, UCHL3, UCHL5, UGGT1, UGP2,
UGT8, ULBP2, ULBP3, UNC119, UNC45A, UNC50, UNC79, UPF1, UPK3B, UQCRQ, URB1, USF1, USO1, USP14, USP2, USP37, USP39, USP46, USP48, USP5, USP6NL, USP8, UTP25, UTP6, VAMP4,
VASH2, VASP, VAV2, VCF1, VCPKMT, VDAC3, VGF, VGLL3, VPS11, VPS25, VPS26A, VPS37A, VSNL1, VSTM2A, VTI1A, VTRNA1-1, VTRNA1-2, VTRNA1-3, VTRNA2-1, VWA2, VWA5B1, VWA8, WAS, WASHC2A, WASHC2EP,
WASHC5, WASL, WDFY3, WDR17, WDR31, WDR45, WDR53, WDR55, WDR73, WDTC1, WIPI2, WLS, WNK3, WNT11, WNT7A, WWC2, XKR8, XPC, XPNPEP1, XRN2, XTBD1, XYLB, XYLT1, YAF2, YIPF5,
YJU2B, YKT6, YTHDC1, YWHAH, YY1, ZBED11, ZBED3, ZBED5, ZBED8L, ZBTB32, ZBTB35, ZBTB48, ZC3H11A, ZC3H13, ZC3H15, ZCCHC7, ZDBF2, ZDHHC5, ZDHHC6, ZDHHC8BP, ZER1, ZFAND4, ZFAT, ZFC3H1, ZFHX4,
ZFP69, ZFR, ZFTRAF1, ZFYVE1, ZFYVE16, ZFYVE9, ZKSCAN1, ZKSCAN4, ZMAT1, ZMPSTE24, ZMYM1, ZMYM3, ZMYM5, ZNF107, ZNF12, ZNF136, ZNF148, ZNF18, ZNF189, ZNF207, ZNF215, ZNF225, ZNF230, ZNF239, ZNF25,
ZNF263, ZNF266, ZNF271P, ZNF273, ZNF282, ZNF286A, ZNF286B, ZNF3, ZNF300, ZNF354A, ZNF382, ZNF391, ZNF426, ZNF438, ZNF44, ZNF441, ZNF443, ZNF461, ZNF468, ZNF484, ZNF488, ZNF493, ZNF501, ZNF527, ZNF529,
ZNF563, ZNF564, ZNF566, ZNF571, ZNF585B, ZNF589, ZNF614, ZNF639, ZNF641, ZNF674, ZNF700, ZNF71, ZNF767P, ZNF770, ZNF774, ZNF777, ZNF778, ZNF783, ZNF786, ZNF79, ZNF790, ZNF791, ZNF843, ZNF845, ZNF878,
ZNF879, ZNF92, ZNHIT2, ZP3, ZRANB3, ZSCAN16, ZSCAN21, ZSCAN30, ZWILCH, ZYX
